peeling skin syndrome 5
Mus musculus, Alliance of Genome Resources disease annotations

A peeling skin syndrome that has material basis in homozygous mutation in the SERPINB8 gene on chromosome 18q22.1.

Identifier: DOID:0070524
Synonyms: PSS5; SERPINB8-RELATED CONDITION
Parent terms: is a peeling skin syndrome
Evidence codes: IEA electronic annotation

Associated genes (1):
- Serpinb8 (serine (or cysteine) peptidase inhibitor, clade B, member 8): implicated via orthology, IEA based on SERPINB8 (Hsa)
